Organism: Arabidopsis thaliana
Source: Gene Ontology annotations
Aspect: biological process
Evidence codes: IMP mutant phenotype

Genes annotated directly (1):
- DRD1 (SNF2 domain-containing protein / helicase domain-containing protein): involved in, IMP PMID:19013275

GO term: positive regulation of chromatin binding
Any process that increases the frequency, rate or extent of chromatin binding. Chromatin binding is the selective interaction with chromatin, the network of fibers of DNA, protein, and sometimes RNA, that make up the chromosomes of the eukaryotic nucleus during interphase.
Identifier: GO:0035563
Parent terms: is a positive regulation of binding
